Set: NUCLEAR MATRIX
Species: Homo sapiens
Database: Enrichr library COMPARTMENTS Curated 2025
Set type: proteins located in a subcellular compartment
Resource: https://compartments.jensenlab.org/Search

Genes (85):
ACOD1, ACTL6A, ACTL6B, AKAP8, AKAP8L, ALOX5, ANXA2, ARID2, ATN1, ATXN1, BASP1, BLM, BRD7, CASK, CENPF, CHMP1A, CLIC4, DCAF7, DGKQ, DNMT3A, ERCC8, FIGN, GFI1, GFI1B, GHRHR,
HLCS, HLTF, HNRNPA2B1, HNRNPM, HNRNPU, IFFO1, KIN, LGALS13, LMNA, MAEA, MATR3, MBD1, MEN1, MORC2, MYB, NCOR2, NONO, NSMF, NUFIP1, NUMA1, OGG1, PBRM1, PHACTR3, PHB2, PHF10,
PMEPA1, PML, POLA1, POTEF, PRPF40A, PSMA6, RAD21, RUNX1T1, S100A10, SCAF8, SFPQ, SMARCA4, SMARCB1, SMARCC1, SMARCC2, SMARCD1, SMARCD2, SMARCE1, SMC1A, SMC3, SNW1, SPARC, SPTBN4, SRPK1, STAG2,
TENM1, TEP1, TGFB1I1, THOC1, TP53, UHRF1, XPOT, YEATS4, ZNF350, ZNF703
